Organism: Bos taurus
Source: Gene Ontology annotations
Aspect: molecular function
Evidence codes: IBA biological aspect of ancestor; IDA direct assay; IEA electronic annotation; IMP mutant phenotype; IPI physical interaction; ISS sequence or structural similarity

Genes annotated directly (31):
- ADIPOQ (adiponectin, C1Q and collagen domain containing): enables, IPI with ADIPOQ PMID:17292892
- ATP5IF1 (ATP synthase inhibitory factor subunit 1): enables, IPI with ATP5IF1 PMID:10831597; IPI with ATP5IF1 PMID:7397110
- CLTC (clathrin heavy chain): enables, IPI with CLTC PMID:19925798
- CNGB1 (cyclic nucleotide gated channel subunit beta 1): enables, IPI with CNGB1 PMID:10466724
- CRABP1 (cellular retinoic acid binding protein 1): enables, IDA PMID:15907702
- CSN3 (casein kappa): enables, IPI with CSN3 PMID:19754881
- DNM1L (dynamin 1 like): enables, IPI with DNM1L PMID:11514614; IEA
- GLUD1 (glutamate dehydrogenase 1): enables, IPI with GLUD1 PMID:21749647; IPI with GLUD1 PMID:23850452
- GLYCAM1 (glycosylation dependent cell adhesion molecule 1): enables, IPI with GLYCAM1 PMID:22099394
- INS (insulin): enables, IPI with UniProtKB:P01317 PMID:22001209; IPI with UniProtKB:P01317 PMID:23416304
- LALBA (lactalbumin alpha): enables, IPI with LALBA PMID:23353684; IPI with LALBA PMID:23416304
- LOC280930 (ribonuclease, RNase A family, 1 (pancreatic)): enables, IPI with LOC280930 PMID:21122069; IPI with LOC280930 PMID:24140346
- MSR1 (macrophage scavenger receptor 1): enables, IMP PMID:11785981
- NT5C2 (5'-nucleotidase, cytosolic II): enables, IPI with NT5C2 PMID:21029378
- NT5E (5'-nucleotidase ecto): enables, IDA PMID:10825541
- PABPN1 (poly(A) binding protein nuclear 1): enables, IDA PMID:18495660
- PAEP (progestagen-associated endometrial protein): enables, IPI with PAEP PMID:17997967; IPI with PAEP PMID:25241165; IEA
- PIK3R1 (phosphoinositide-3-kinase regulatory subunit 1): enables, IPI with PIK3R1 PMID:19416886
- PRDX3 (peroxiredoxin 3): enables, IPI with PRDX3 PMID:16271889; IEA
- PRKAR1A (protein kinase cAMP-dependent type I regulatory subunit alpha): enables, IPI with PRKAR1A PMID:12860132; IPI with PRKAR1A PMID:20159461; IPI with PRKAR1A PMID:24316401
- PRKG1 (protein kinase cGMP-dependent 1): enables, IPI with PRKG1 PMID:21893290
- PRNP (prion protein): enables, IPI with PRNP PMID:21920025; IEA
- PRPH2 (peripherin 2): enables, IPI with PRPH2 PMID:28325841
- RHO (rhodopsin): enables, IPI with RHO PMID:16492772; IPI with RHO PMID:16492774; IPI with RHO PMID:17060607; IPI with RHO PMID:18563085
- RPE65 (retinoid isomerohydrolase RPE65): enables, IPI with RPE65 PMID:19805034; IPI with RPE65 PMID:23012475
- SAG (S-antigen visual arrestin): enables, IPI with SAG PMID:18547524
- SLC14A1 (solute carrier family 14 member 1): enables, IPI with SLC14A1 PMID:22733730
- SYP (synaptophysin): enables, IPI with SYP PMID:17562317; IEA
- TUFT1 (tuftelin 1): enables, IPI with TUFT1 PMID:9041053
- USO1 (USO1 vesicle transport factor): enables, IPI with USO1 PMID:1512287
- WASL (WASP like actin nucleation promoting factor): enables, IPI with WASL PMID:10995436

Genes annotated directly: enables, IEA (811):
A0A3Q1M3R3, A0A3Q1MR62, A0AAA9THS2, A0AAF6YHR7, A0AAF6ZDH4, ABCB10, ABCB7, ABCG2, ACACA, ACHE, ACOT12, ACTB, ACTG1, ACTN2, ACTN3, ADIPOR2, ADORA2A, ADRB2, ADSL, AFG2B, AGER, AGGF1, AGR2, AHCYL1, AHI1,
AIRE, AKT1, ALAD, ALB, ALCAM, ALDH5A1, ALDOB, ALK, ALS2, AMFR, AMOTL2, AMPD1, ANGPT1, ANGPTL4, ANGPTL7, ANO1, ANO2, AOC3, AOX1, APBA1, APCDD1, APCS, APIP, APLP1, APLP2,
APOA1, APOA4, APOH, APPL1, APPL2, AQP3, ARID3A, ARRDC1, ASPA, ASS1, ATF2, ATF6, ATG101, ATL3, ATP6V1C2, ATXN1, AXIN1, BABAM1, BAK1, BBOX1, BHLHA15, BLM, BLOC1S6, BLTP3A, BMP1,
BNIP3, BNIP3L, BOLL, BRAP, BRCA1, BRCA2, BTBD3, C1QB, C1QL2, C1QL3, C1QL4, C1QTNF2, C1QTNF3, C1QTNF9, C1S, CALHM1, CALHM2, CAMK2A, CARS1, CASC3, CASKIN1, CASP2, CASTOR1, CASTOR2, CAVIN1,
CBLN1, CBR2, CBS, CBY1, CCDC125, CCDC6, CCDC61, CCDC91, CCDC92, CCL5, CCNC, CCR5, CCT7, CD226, CD247, CD300LB, CD3G, CD4, CD53, CD6, CD69, CD79A, CD79B, CD84, CDA,
CDC5L, CDH1, CDH23, CEBPA, CEBPB, CEBPG, CENPC, CEP135, CEP290, CEP55, CEP57, CEP57L1, CEP72, CEP85, CERCAM, CGGBP1, CHEK2, CHKA, CHMP1B, CHMP4A, CLCC1, CLCN5, CLDN11, CLK2, CNR1,
COIL, COL1A1, COL2A1, COLEC11, COMMD1, CORO1A, CORO1B, CREB3, CRKL, CRMP1, CRYAA, CRYBA4, CRYZ, CRYZL1, CSF1, CSK, CSNK2B, CSRP3, CTPS1, CUL3, CYSRT1, DAAM1, DACT3, DAPK1, DAZAP2,
DCP1A, DCTD, DCTPP1, DDX21, DDX39B, DERL1, DES, DEUP1, DGAT1, DGCR8, DGKD, DHPS, DHX8, DLAT, DLK2, DMBX1, DMC1, DMRT1, DMRT2, DMRTA1, DNMT3A, DNPH1, DPY30, DRD2, DRD4,
DRG1, DVL1, DVL2, DYNC1H1, E1B863, E1BCL3, EBP, EDC3, EED, EGFR, EHD1, EIF2AK2, EIF2AK3, EIF2B1, EIF3F, EIF3J, EMG1, EMILIN1, EMSY, ENG, EPCIP, EPDR1, EPHA4, EPHB2, EPM2A,
EPM2AIP1, EPOR, EPRS1, EPS15, ERBB2, ERCC4, ERN1, ESR1, ESYT1, ETS1, EWSR1, F6R8Z4, FABP5, FADD, FAM161A, FAP, FBLN1, FBXO28, FBXW7, FCER1G, FCHO2, FGF2, FGFR3, FGFRL1, FHOD1,
FKBP6, FKRP, FLAD1, FN1, FOS, FOXC2, FOXJ2, FOXP3, FUS, FXR2, FYN, G3N1T1, G6PD, GABPB2, GAPDH, GCC2, GCG, GDF5, GDF7, GGPS1, GHR, GIPC1, GIPC2, GJB1, GJB2,
GKAP1, GMDS, GMEB1, GOPC, GPHN, GPR139, GPR151, GPR152, GPX4, GRAMD2B, GRB2, GRHL1, GRHL2, GRIP1, GRIPAP1, GRM5, GRPEL1, GSTM3, GSTO2, HACL1, HAND1, HARS1, HAS3, HCFC1, HCN1,
HCN2, HCN4, HDAC5, HELT, HEXIM1, HEXIM2, HGD, HGF, HINT3, HJURP, HMGXB4, HMOX1, HNF1A, HNF1B, HNRNPH1, HOMER3, HOOK1, HOOK2, HOXA1, HSBP1, HSCB, HSPB8, HTR2A, HTR3A, HTRA3,
HTT, HVCN1, IDH1, IER5, IFI35, IFIH1, IFIT3, IGF2R, IGHMBP2, IKBKE, IL12B, IL6, IL6ST, ILDR1, IRAK1, IRF3, IRF5, JAK2, JUN, KATNAL1, KCNH2, KCNJ2, KCNK12, KCNK13, KCNK16,
KCNK9, KCNRG, KCTD10, KCTD11, KCTD13, KCTD15, KCTD17, KCTD6, KCTD9, KDM1A, KDM6A, KDR, KHDRBS3, KHK, KIF1A, KIF5B, KIF9, KIRREL2, KLHL2, KMT2A, L3MBTL3, LCK, LDB1, LDLR, LECT2,
LITAF, LMNB2, LNPK, LNX1, LNX2, LOC100138645, LOC132342133, LONP1, LRP6, LRRC41, LRRK1, LRRK2, LTC4S, LY6G5B, LYAR, LZTFL1, M1AP, MAD1L1, MAF, MAFG, MAP3K11, MAP3K13, MAPK3, MAPRE2, MAPRE3,
MARCKS, MAT2A, MATR3, MBD2, MBIP, MBL2, MCIDAS, MCM6, MCOLN1, MCOLN2, MDFI, MDM2, ME1, MEP1B, MESD, MET, MFN1, MGST3, MIF4GD, MIPOL1, MIS18A, MITD1, MIXL1, MKLN1, MLC1,
MMP9, MNT, MON2, MPC2, MPZL1, MRAP2, MS4A1, MSI2, MTMR2, MTOR, MTPAP, MUL1, MVP, MYC, MYH9, MYOM1, MYOM3, MYPOP, MZF1, NAMPT, NAPEPLD, NBL1, NCAM2, NDC80, NDE1,
NDEL1, NECTIN1, NECTIN2, NECTIN3, NECTIN4, NFIL3, NFKB1, NHERF1, NHERF2, NISCH, NKAPD1, NLGN2, NLRC4, NME1, NME2, NMI, NMNAT1, NMRAL1, NOD1, NOL12, NOL3, NOP53, NOTCH1, NOTCH3, NPM1,
NQO1, NR3C1, NRBP1, NRN1, NRN1L, NTRK1, NTSR1, NUCLEOLIN, NUDT14, NUDT16, NUDT5, NUFIP1, NUP153, O46406, OIP5, OLFML2A, OLFML2B, OLIG2, OLR1, OPLAH, OR1D3, ORAI1, OXSR1, P2RX2, P2RX4,
P4HA1, PACSIN1, PACSIN3, PADI4, PADI6, PAFAH1B1, PAFAH1B3, PAK2, PARK7, PBLD, PCBD1, PCNA, PCSK1, PDIA3, PDZD7, PEAK1, PEF1, PEX11B, PFKFB1, PFKL, PHF1, PICK1, PIP, PIP4K2C, PLD6,
PLEKHA3, PLIN5, PLK1, PLXNA2, PM20D2, PMEL, PNPT1, POLG2, POU2F3, PPCDC, PPCS, PPP1R13L, PRDM6, PRDX1, PRF1, PRKD1, PRMT5, PRMT8, PRPF19, PRPF31, PRPS1, PRRC1, PRTG, PSAP, PSAT1,
PSMC3, PSMC6, PSME3, PSPH, PTK6, PTPRE, PTPRG, PTPRM, PTPRO, PTX3, PUF60, PYCARD, PYCR1, PYCR3, QPRT, RAB11FIP2, RAD18, RAD50, RAD51, RAD52, RAF1, RAG1, RASAL3, RASGRP1, RB1,
RBCK1, RBKS, RELA, RGMB, RHCG, RILPL2, RIPK1, RIPK2, RIPK3, RNF17, RNF31, ROPN1L, RPIA, RPL22, RPRD1A, RPRD1B, RRM1, RTRAF, RUVBL2, RXRA, RYR2, S100A12, S100A16, S100A2, S100B,
SACK1A, SACS, SAO, SAT1, SAV1, SCHIP1, SDC1, SDC3, SDC4, SDCBP, SELENOK, SEPHS1, SEPTIN12, SEPTIN7, SERPINA1, SERPINC1, SETX, SF1, SFN, SGTA, SGTB, SH3BP4, SHMT2, SIRAL2, SIRT1,
SKP2, SLAMF7, SLC16A2, SLC1A1, SLC25A12, SLC25A13, SLC27A1, SLC2A1, SLC30A2, SLC31A1, SLC9A1, SLC9A3, SLC9B2, SMAD1, SMAD2, SMAD3, SMARCA4, SMARCB1, SMG9, SMPD3, SNRNP200, SNRPA, SNX1, SNX16, SNX2,
SOX10, SP1, SP4, SPAG9, SPATA18, SPG11, SPOP, SPOPL, SQSTM1, SRM, SRR, SRRM4, SSNA1, ST8SIA3, STAC3, STAT2, STAT3, STAT5B, STAT6, STIL, STING1, STK10, STK26, SUB1, SUDS3,
SULT4A1, SUMF1, SUMF2, SUN2, SUPV3L1, SYN1, SYN2, SYT14, SYT16, TAF1D, TAF5, TARBP2, TARDBP, TARS1, TASP1, TBK1, TCL1A, TDO2, TENM4, TERT, TFAP2E, TFF3, TFG, TFRC, TG,
TGFB1, TGM1, THG1L, THRSP, TIGIT, TIMELESS, TIMM8A, TIRAP, TLR10, TLR3, TM6SF2, TMCC1, TMEM38A, TMEM38B, TMEM43, TMEM79, TMX2, TNFAIP1, TNFAIP3, TNFSF11, TNFSF18, TNIP1, TOR1A, TOR1B, TOR2A,
TP53BP2, TP63, TPCN1, TPCN2, TPD52L1, TPRG1L, TRADD, TRAF2, TRAF5, TRAF6, TREX1, TRIM23, TRIM3, TRIM32, TRIM39, TRIM41, TRIM50, TRIM55, TRIM6, TRIM62, TRIM66, TRIM68, TRIM72, TRIM8, TRIML2,
TRIP13, TRMT10C, TRPA1, TRPV6, TSC22D1, TSLIG3B, TSN, TSSK4, TTK, TTR, TUBA1A, TUBG1, TWIST1, TYR, TYRP1, TYSND1, UAP1, UBA3, UBASH3B, UBQLN1, UBQLN2, UBQLN4, UCK2, UGDH, ULK1,
UNC45A, UPP2, USF1, USH1G, USH2A, USP4, VASP, VCP, VIM, VPS41, VPS4B, VPS9D1, VSIR, VWA2, WAS, WRAP53, WTAP, XRN2, YWHAB, YWHAH, YWHAZ, ZBED4, ZBTB9, ZDHHC17, ZHX2,
ZKSCAN1, ZNF212, ZNF215, ZNF3, ZNF408, ZNF48, ZNF572, ZNF618, ZNF783, ZNRD2, ZP2

Genes annotated directly: enables, IEA; ISS (9):
- OAT (ornithine aminotransferase)
- TMEM115 (transmembrane protein 115)
- SNCA (synuclein alpha)
- TLR6 (toll like receptor 6)
- APOE (apolipoprotein E)
- VWF (von Willebrand factor)
- NUDT21 (nudix hydrolase 21)
- ACADVL (acyl-CoA dehydrogenase very long chain)
- GPX3 (glutathione peroxidase 3)

Genes annotated directly: enables, IBA (5):
LOC112443696, CTPS2, OTOP1, GNPDA1, GNPDA2

Genes annotated directly: enables, ISS; IEA (13):
- ATL1 (atlastin GTPase 1)
- CLDN1 (claudin 1)
- CLDN16 (claudin 16)
- CLDN3 (claudin 3)
- CS (citrate synthase)
- HMGCS2 (3-hydroxy-3-methylglutaryl-CoA synthase 2)
- HPCA (hippocalcin)
- HSPB1 (heat shock protein family B (small) member 1)
- INHBA (inhibin subunit beta A)
- MSTN (myostatin)
- NEFL (neurofilament light chain)
- TDH (L-threonine dehydrogenase)
- TXNRD1 (thioredoxin reductase 1)

Genes annotated directly: enables, ISS (24):
ACADSB, ALDH7A1, B4GALT1, CLDN2, CLDN4, DEFB1, DHRS4, DPAGT1, FBP1, GAD1, HPRT1, HSF1, IVD, KCNK1, MGST2, MMUT, MVK, NPR2, RENBP, SLC39A4, SLC6A4, SRPX2, TPM1, TPM2

Further genes annotated to more specific terms (295):
A0AAA9S9T4, A0AAA9TJX2, A0ABI0P7K4, ABCB9, ABCD2, ABCD3, ABCG1, ACOD1, ACOX1, ACSL6, ACTN1, ADA2, ADAM10, ADD2, ADRA2A, ALDH1A3, ALDH3A2, AMBP, AMHR2, APOA2, ARNT, ATIC, BARD1, BAX, BHLHE40,
BHLHE41, BIRC5, BLTP3B, C25H16orf89, CADM3, CARD9, CARNMT1, CASR, CAV2, CCDC88A, CDADC1, CENPF, CEP131, CEP43, CER1, CGAS, CHMP4C, CHRNA7, CHUK, CIDEA, CIP2A, CISD1, CISD2, CITED1, CLCN1,
CLTRN, COL9A1, COL9A2, COQ9, CPOX, CPQ, CRPPA, CRYAB, CRYL1, CSF1R, CSN1S2, CSN2, CUBN, DCK, DCLRE1B, DCN, DIAPH3, DPP4, DPYD, DROSHA, DSCAML1, DST, ECE1, ECT2, EEA1,
EFEMP2, ELAVL1, ENDOG, EXD2, EXT1, EXT2, F11R, FBLN5, FDX1, FIBIN, FKBP1A, FLRT3, FUT9, FXR1, FZD9, GADD45A, GCA, GDF15, GEN1, GGCT, GID8, GLA, GLB1, GLCE, GLIPR2,
GNPTG, GOLGA5, GPD1, GREM1, GRM6, GRPEL2, GSS, GTF2A2, GUCY2D, GYG1, HAND2, HES1, HESX1, HEYL, HIF1AN, HIP1R, HM13, HNF4A, HPD, HPGDS, HPS4, HSD11B1, HSD17B1, HSD17B4, HSP90AA1,
HSPB6, IDE, IKBKB, IKBKG, IKZF3, IL17A, IL6R, INHBB, INPP5F, IRAK3, IZUMO3, JAM3, JAML, JDP2, JUP, KCNN4, KIF20B, KLKB1, KNSTRN, LCT, LOC516599, LOC615521, LOC783879, LOC786363, LPL,
LRP4, LYRM4, MAG, MAP3K12, MAPK4, MDH2, MFF, MFSD1, MGAT2, MGAT4A, MID1, MID2, MIGA2, MLX, MMACHC, MME, MORC2, MSH2, MTHFD1L, MTUS2, MVD, NAA60, NACC2, NADK2, NAGA,
NDP, NEUROG1, NFS1, NQO2, NR0B1, NR0B2, NR2C1, NR6A1, ODC1, OXA1L, PAFAH1B2, PANK3, PAPSS1, PARP1, PAXX, PDCD6, PDE2A, PDGFA, PDGFC, PDK2, PDLIM4, PDXP, PECAM1, PEX7, PGRMC1,
PHB2, PHETA2, PIP4K2A, PIP4K2B, PLEK, PLN, PML, PNPO, POU3F3, PSMF1, PTGS2, PTH1R, PTPRT, RAB11FIP4, RABEP1, RABL3, RASIP1, RBM11, RBM44, RDH5, RNF40, RNF8, S100A10, S100A13, S100A5,
S100Z, SARS1, SCARB2, SDS, SERPINF2, SFPQ, SIRT6, SLC11A1, SLC25A14, SLC26A5, SLC30A8, SLC39A13, SLC4A1, SLC51A, SLC5A5, SLC8B1, SMIM1, SNF8, SOD1, SPPL2B, SRF, SRGAP2, ST6GAL1, STC2, SYNDIG1,
TBC1D22A, TBX15, TCAP, TERF1, TERF2, TGFB2, THAP1, THBS1, TIMM10, TIMM9, TLR9, TMEM132A, TMIGD1, TOP2A, TOX3, TPI1, TPPP, TPR, TPST1, TRIM5, TRNT1, TRPC6, TSC2, TXNRD2, TYROBP,
TYW5, UBA5, UCP2, UPB1, VEGFA, VIL1, WARS1, WDR54, WHR1, WRN, XDH, XPA, XPNPEP3, YARS2, ZBTB1, ZBTB38, ZBTB4, ZDHHC2, ZNF174, ZNF318

GO term: identical protein binding
Binding to an identical protein or proteins.
Identifier: GO:0042802
Synonyms: isoform-specific homophilic binding
Parent terms: is a protein binding
Child terms with annotated genes: protein homodimerization activity (438)
